GO term: regulation of cellular response to X-ray
Species: Rattus norvegicus
Database: Gene Ontology annotations
Description: Any process that modulates the frequency, rate or extent of cellular response to X-ray.
Identifier: GO:2000683
Synonyms: regulation of cellular response to X-ray radiation stimulus
Parent terms: is a regulation of response to stimulus; is a regulation of cellular process
Regulates: regulates cellular response to X-ray
Aspect: biological process
Evidence codes: ISO sequence orthology

Genes annotated directly (1):
- Gata3 (GATA binding protein 3): involved in, ISO
